FAM3C
Homo sapiens, Harmonizome dataset Pathway Commons Protein-Protein Interactions

family with sequence similarity 3, member C. This gene is a member of the family with sequence similarity 3 (FAM3) family and encodes a secreted protein with a GG domain. A change in expression of this protein has been noted in pancreatic cancer-derived cells. [provided by RefSeq, Mar 2010] (NCBI Entrez Gene Database, 10447)

Link: http://www.ncbi.nlm.nih.gov/gene/10447
Set type: interacting protein
Association: protein-protein associations from low-throughput or high-throughput protein-protein interaction data
Measurement: association by data aggregation

Genes (18):
- ATP4A (ATPase H+/K+ transporting subunit alpha)
- CREB3 (cAMP responsive element binding protein 3)
- FLOT1 (flotillin 1)
- GALNT2 (polypeptide N-acetylgalactosaminyltransferase 2)
- IER3IP1 (immediate early response 3 interacting protein 1)
- MGST3 (microsomal glutathione S-transferase 3)
- MPV17 (mitochondrial inner membrane protein MPV17)
- MRPL41 (mitochondrial ribosomal protein L41)
- NDUFS7 (NADH:ubiquinone oxidoreductase core subunit S7)
- PTCD3 (pentatricopeptide repeat domain 3)
- RALA (RAS like proto-oncogene A)
- RMDN3 (regulator of microtubule dynamics 3)
- SFXN3 (sideroflexin 3)
- SNAP23 (synaptosome associated protein 23)
- SRSF3 (serine and arginine rich splicing factor 3)
- TOMM22 (translocase of outer mitochondrial membrane 22)
- TOMM7 (translocase of outer mitochondrial membrane 7)
- UBC (ubiquitin C)
